Organism: Homo sapiens
Source: miEAA, miRTarBase mature

microRNAs (8):
hsa-miR-7114-5p, hsa-miR-2277-3p, hsa-miR-4524a-3p, hsa-miR-1914-5p, hsa-miR-615-5p, hsa-miR-139-3p, hsa-miR-7847-3p, hsa-miR-6732-5p

microRNA set: GZMM
